GO term: kinesin binding
Species: Xenopus tropicalis
Database: Gene Ontology annotations
Description: Interacting selectively and non-covalently and stoichiometrically with kinesin, a member of a superfamily of microtubule-based motor proteins that perform force-generating tasks such as organelle transport and chromosome segregation.
Identifier: GO:0019894
Parent terms: is a cytoskeletal protein binding
Aspect: molecular function
Evidence codes: IBA biological aspect of ancestor; IEA electronic annotation

Genes annotated directly (2):
- kifap3 (kinesin-associated protein 3): enables, IEA
- ktn1 (kinectin 1): enables, IEA

Genes annotated directly: enables, IBA (11):
ap1ar, ift88, klc1, klc4, LOC100493724, mapk8ip3, plekhm2, spag9, syne2, tor1a, tor1b
